# GO0070670 response to interleukin 4

Organism: Homo sapiens
Source: miEAA, miRWalk GO mature

microRNAs (8):
hsa-miR-1229-3p, hsa-miR-148b-3p, hsa-miR-23b-3p, hsa-miR-27b-3p, hsa-miR-324-3p, hsa-miR-335-5p, hsa-miR-92a-3p, hsa-miR-93-3p
